Organism: Mus musculus
Source: miEAA, TransmiR Transcription factors precursor

microRNAs (4):
mmu-mir-5625, mmu-mir-12203, mmu-mir-6236, mmu-mir-101c

microRNA set: Fosb
